negative regulation of BMP signaling pathway (GO:0030514)
Homo sapiens, miEAA, GO Annotations indirect mature

microRNAs (860):
hsa-miR-4656, hsa-miR-3155b, hsa-miR-6507-3p, hsa-miR-4789-3p, hsa-miR-548aj-5p, hsa-miR-197-3p, hsa-miR-15a-5p, hsa-miR-92b-3p, hsa-miR-6769b-5p, hsa-miR-548ac, hsa-miR-1252-3p, hsa-miR-6833-3p, hsa-miR-4666a-3p, hsa-miR-148b-3p, hsa-miR-552-3p, hsa-miR-363-3p, hsa-let-7a-3p, hsa-miR-6077, hsa-miR-6821-3p, hsa-miR-3140-5p, hsa-miR-3685, hsa-miR-6791-3p, hsa-miR-548l, hsa-miR-5002-5p, hsa-miR-653-5p,
hsa-let-7a-2-3p, hsa-miR-6781-5p, hsa-miR-4679, hsa-miR-940, hsa-miR-939-5p, hsa-miR-518a-5p, hsa-miR-3614-5p, hsa-miR-507, hsa-miR-193b-3p, hsa-miR-18a-5p, hsa-miR-655-3p, hsa-miR-548z, hsa-miR-373-5p, hsa-miR-3155a, hsa-miR-4510, hsa-miR-4295, hsa-miR-654-5p, hsa-miR-384, hsa-miR-4300, hsa-miR-4685-3p, hsa-miR-520a-3p, hsa-miR-367-5p, hsa-miR-6722-3p, hsa-miR-4469, hsa-miR-24-3p,
hsa-miR-374b-5p, hsa-miR-3910, hsa-miR-4633-3p, hsa-miR-7973, hsa-miR-5047, hsa-miR-3180-3p, hsa-miR-548x-3p, hsa-miR-584-3p, hsa-miR-6874-3p, hsa-miR-758-3p, hsa-miR-4783-5p, hsa-miR-3714, hsa-miR-4501, hsa-miR-5701, hsa-miR-190a-3p, hsa-miR-192-5p, hsa-miR-342-3p, hsa-miR-548a-3p, hsa-miR-3192-5p, hsa-miR-4325, hsa-miR-93-3p, hsa-miR-548ad-5p, hsa-miR-548d-3p, hsa-miR-30a-3p, hsa-miR-619-5p,
hsa-miR-6838-5p, hsa-miR-3620-5p, hsa-miR-766-5p, hsa-miR-4752, hsa-miR-4282, hsa-miR-188-3p, hsa-miR-934, hsa-miR-4789-5p, hsa-miR-371a-5p, hsa-miR-6787-5p, hsa-miR-6793-3p, hsa-miR-4265, hsa-miR-1267, hsa-miR-4462, hsa-miR-7112-5p, hsa-miR-301a-3p, hsa-miR-6776-5p, hsa-miR-3184-3p, hsa-miR-6829-3p, hsa-miR-6809-3p, hsa-miR-196a-5p, hsa-miR-6763-5p, hsa-miR-4671-3p, hsa-miR-2052, hsa-miR-590-5p,
hsa-miR-525-3p, hsa-miR-1910-3p, hsa-miR-302a-3p, hsa-miR-4670-3p, hsa-miR-4454, hsa-miR-6783-5p, hsa-miR-6515-5p, hsa-miR-30e-5p, hsa-miR-122-5p, hsa-miR-6807-5p, hsa-miR-376c-3p, hsa-miR-539-3p, hsa-miR-3154, hsa-miR-8082, hsa-miR-548e-3p, hsa-miR-25-5p, hsa-miR-5100, hsa-miR-4738-3p, hsa-miR-887-5p, hsa-miR-33a-5p, hsa-miR-7-5p, hsa-miR-4695-5p, hsa-miR-100-5p, hsa-miR-378a-5p, hsa-miR-29b-1-5p,
hsa-miR-6883-5p, hsa-miR-1470, hsa-miR-6790-3p, hsa-miR-4676-3p, hsa-miR-4714-3p, hsa-miR-548ay-3p, hsa-miR-4700-5p, hsa-miR-6500-5p, hsa-miR-593-3p, hsa-miR-612, hsa-miR-6799-5p, hsa-miR-4435, hsa-miR-4671-5p, hsa-miR-4653-5p, hsa-miR-3175, hsa-miR-450b-5p, hsa-miR-4646-3p, hsa-miR-8085, hsa-miR-6760-3p, hsa-miR-6731-5p, hsa-miR-548ao-5p, hsa-miR-3944-5p, hsa-miR-6516-5p, hsa-miR-103a-3p, hsa-miR-3921,
hsa-miR-6779-5p, hsa-miR-6780a-5p, hsa-miR-4327, hsa-miR-484, hsa-miR-6505-5p, hsa-miR-195-5p, hsa-miR-421, hsa-miR-6813-5p, hsa-miR-7159-5p, hsa-miR-4662a-5p, hsa-miR-6761-3p, hsa-miR-217-5p, hsa-miR-455-5p, hsa-miR-30a-5p, hsa-miR-181b-3p, hsa-miR-362-3p, hsa-miR-876-3p, hsa-miR-302b-3p, hsa-miR-4635, hsa-miR-3664-3p, hsa-miR-1227-5p, hsa-miR-1278, hsa-miR-557, hsa-miR-659-3p, hsa-miR-4803,
hsa-miR-208b-5p, hsa-miR-520c-3p, hsa-miR-376a-3p, hsa-miR-5589-5p, hsa-let-7f-1-3p, hsa-miR-4748, hsa-miR-1229-3p, hsa-miR-18a-3p, hsa-miR-548bb-3p, hsa-miR-26b-5p, hsa-miR-373-3p, hsa-miR-6820-5p, hsa-miR-6512-3p, hsa-miR-4473, hsa-miR-1207-3p, hsa-miR-5196-5p, hsa-miR-4795-5p, hsa-miR-4708-3p, hsa-miR-21-5p, hsa-miR-99a-5p, hsa-miR-6833-5p, hsa-miR-4725-3p, hsa-miR-6811-5p, hsa-miR-300, hsa-miR-590-3p,
hsa-miR-519d-3p, hsa-miR-548f-3p, hsa-miR-6816-5p, hsa-miR-23a-5p, hsa-miR-431-5p, hsa-miR-483-3p, hsa-miR-296-5p, hsa-miR-4693-3p, hsa-miR-378g, hsa-miR-4644, hsa-miR-4668-5p, hsa-miR-5693, hsa-miR-374b-3p, hsa-miR-3180, hsa-miR-1253, hsa-miR-5695, hsa-miR-936, hsa-miR-527, hsa-miR-409-3p, hsa-miR-1909-3p, hsa-miR-2053, hsa-miR-765, hsa-miR-663b, hsa-miR-7156-3p, hsa-miR-4439,
hsa-miR-128-2-5p, hsa-miR-186-3p, hsa-miR-6839-3p, hsa-miR-6736-5p, hsa-miR-6889-3p, hsa-miR-6787-3p, hsa-miR-526b-3p, hsa-miR-508-5p, hsa-miR-593-5p, hsa-miR-1250-3p, hsa-miR-450a-5p, hsa-miR-4701-3p, hsa-let-7b-3p, hsa-miR-4731-3p, hsa-miR-3185, hsa-miR-200a-5p, hsa-miR-10a-5p, hsa-miR-6771-3p, hsa-miR-205-5p, hsa-miR-548ae-3p, hsa-miR-3136-5p, hsa-miR-218-5p, hsa-miR-4733-5p, hsa-miR-6835-3p, hsa-miR-7162-3p,
hsa-miR-885-3p, hsa-miR-3612, hsa-miR-32-5p, hsa-miR-3646, hsa-miR-578, hsa-miR-5196-3p, hsa-miR-152-3p, hsa-miR-6770-5p, hsa-miR-644a, hsa-miR-33b-5p, hsa-miR-877-3p, hsa-miR-764, hsa-miR-93-5p, hsa-miR-6797-5p, hsa-miR-548aq-5p, hsa-miR-3934-3p, hsa-miR-124-3p, hsa-miR-630, hsa-miR-548ap-5p, hsa-miR-1251-3p, hsa-miR-4433a-3p, hsa-miR-140-3p, hsa-miR-6785-5p, hsa-miR-3665, hsa-miR-5591-5p,
hsa-miR-7158-3p, hsa-miR-4667-5p, hsa-miR-548av-5p, hsa-miR-125a-3p, hsa-miR-4322, hsa-miR-146a-3p, hsa-miR-6754-5p, hsa-miR-4794, hsa-miR-4490, hsa-miR-106b-5p, hsa-miR-374c-5p, hsa-miR-520d-3p, hsa-miR-10b-5p, hsa-miR-3649, hsa-miR-3124-3p, hsa-miR-4420, hsa-miR-4731-5p, hsa-miR-520g-3p, hsa-miR-216a-5p, hsa-miR-6499-3p, hsa-miR-30d-3p, hsa-miR-548am-3p, hsa-miR-181b-2-3p, hsa-miR-4534, hsa-miR-4467,
hsa-miR-4271, hsa-miR-6891-5p, hsa-miR-4695-3p, hsa-miR-92a-2-5p, hsa-miR-6081, hsa-miR-7847-3p, hsa-miR-588, hsa-miR-369-3p, hsa-miR-935, hsa-miR-372-5p, hsa-miR-4716-3p, hsa-miR-6872-3p, hsa-miR-505-3p, hsa-miR-1244, hsa-miR-4489, hsa-miR-4650-5p, hsa-miR-4519, hsa-miR-574-5p, hsa-miR-595, hsa-miR-106a-5p, hsa-miR-1304-3p, hsa-miR-4775, hsa-miR-544a, hsa-miR-615-3p, hsa-miR-410-3p,
hsa-miR-6820-3p, hsa-miR-9-5p, hsa-miR-6776-3p, hsa-miR-383-3p, hsa-miR-6132, hsa-miR-511-3p, hsa-miR-4537, hsa-miR-520d-5p, hsa-miR-7154-3p, hsa-miR-3151-5p, hsa-miR-6513-5p, hsa-miR-4287, hsa-miR-6742-3p, hsa-miR-564, hsa-miR-6127, hsa-miR-6848-3p, hsa-miR-7515, hsa-miR-382-5p, hsa-miR-30e-3p, hsa-miR-301a-5p, hsa-miR-20a-5p, hsa-miR-5001-5p, hsa-miR-7108-5p, hsa-miR-4423-5p, hsa-miR-215-5p,
hsa-miR-1180-3p, hsa-miR-7849-3p, hsa-miR-3689b-3p, hsa-miR-6832-3p, hsa-miR-200c-3p, hsa-miR-4486, hsa-miR-498-5p, hsa-miR-223-5p, hsa-miR-4657, hsa-miR-30c-5p, hsa-miR-1587, hsa-miR-9500, hsa-miR-548x-5p, hsa-miR-548az-3p, hsa-miR-5698, hsa-miR-6720-5p, hsa-miR-132-3p, hsa-miR-141-5p, hsa-miR-548k, hsa-miR-3187-5p, hsa-miR-153-3p, hsa-miR-942-5p, hsa-miR-892c-3p, hsa-miR-539-5p, hsa-miR-6892-3p,
hsa-miR-4802-5p, hsa-miR-195-3p, hsa-miR-4305, hsa-miR-3666, hsa-miR-6085, hsa-miR-4538, hsa-miR-139-5p, hsa-miR-450a-2-3p, hsa-miR-3135b, hsa-miR-4700-3p, hsa-miR-134-5p, hsa-miR-372-3p, hsa-miR-6134, hsa-miR-3164, hsa-miR-6506-5p, hsa-miR-185-3p, hsa-miR-4799-5p, hsa-miR-34b-3p, hsa-miR-548j-5p, hsa-miR-711, hsa-miR-30b-3p, hsa-miR-6740-5p, hsa-miR-8074, hsa-miR-506-3p, hsa-miR-485-3p,
hsa-miR-4263, hsa-let-7c-5p, hsa-miR-6856-5p, hsa-miR-4521, hsa-miR-548h-5p, hsa-miR-6867-5p, hsa-miR-548p, hsa-miR-302c-3p, hsa-miR-520e-3p, hsa-miR-19b-3p, hsa-miR-616-5p, hsa-miR-5003-3p, hsa-miR-4498, hsa-miR-3613-3p, hsa-miR-6792-3p, hsa-miR-329-5p, hsa-miR-2276-5p, hsa-miR-5001-3p, hsa-miR-4755-5p, hsa-miR-4524a-5p, hsa-miR-6853-5p, hsa-miR-571, hsa-miR-657, hsa-miR-19a-3p, hsa-miR-542-3p,
hsa-miR-135a-5p, hsa-miR-8089, hsa-miR-4276, hsa-miR-515-5p, hsa-miR-7703, hsa-miR-3913-5p, hsa-miR-6778-3p, hsa-miR-6749-3p, hsa-miR-148b-5p, hsa-miR-769-5p, hsa-miR-3147, hsa-miR-1277-3p, hsa-miR-548ax, hsa-miR-4667-3p, hsa-miR-6893-5p, hsa-miR-1301-5p, hsa-miR-4430, hsa-miR-6502-5p, hsa-miR-4477a, hsa-miR-4753-3p, hsa-miR-3194-3p, hsa-miR-98-3p, hsa-miR-301b-3p, hsa-miR-1234-3p, hsa-miR-203a-3p,
hsa-miR-25-3p, hsa-miR-34c-5p, hsa-miR-5008-3p, hsa-miR-100-3p, hsa-let-7g-3p, hsa-miR-1827, hsa-miR-1252-5p, hsa-miR-212-3p, hsa-miR-337-3p, hsa-miR-342-5p, hsa-miR-323a-5p, hsa-miR-548a-5p, hsa-miR-3688-3p, hsa-miR-573, hsa-miR-27b-3p, hsa-miR-548g-3p, hsa-miR-3186-3p, hsa-miR-6817-3p, hsa-miR-1273h-5p, hsa-miR-660-3p, hsa-miR-6126, hsa-miR-3148, hsa-miR-3672, hsa-miR-3183, hsa-miR-670-3p,
hsa-miR-4779, hsa-miR-511-5p, hsa-miR-3159, hsa-miR-6758-5p, hsa-miR-1301-3p, hsa-miR-548e-5p, hsa-miR-5582-3p, hsa-miR-3942-3p, hsa-miR-3680-3p, hsa-miR-4800-5p, hsa-miR-1205, hsa-miR-7107-5p, hsa-miR-374a-5p, hsa-miR-221-3p, hsa-miR-487a-5p, hsa-miR-4524b-5p, hsa-miR-6737-3p, hsa-miR-4638-5p, hsa-miR-23b-3p, hsa-miR-627-3p, hsa-miR-1307-3p, hsa-miR-3924, hsa-miR-16-5p, hsa-miR-5691, hsa-miR-130b-3p,
hsa-miR-6735-3p, hsa-miR-583, hsa-miR-6857-5p, hsa-miR-656-3p, hsa-miR-551b-5p, hsa-miR-744-3p, hsa-miR-937-5p, hsa-miR-371b-5p, hsa-miR-891a-3p, hsa-miR-519b-3p, hsa-miR-4495, hsa-miR-642a-5p, hsa-miR-211-5p, hsa-miR-548y, hsa-miR-6847-5p, hsa-miR-138-5p, hsa-miR-487b-5p, hsa-miR-7111-3p, hsa-miR-6789-5p, hsa-miR-340-5p, hsa-miR-98-5p, hsa-miR-4675, hsa-miR-34a-5p, hsa-miR-5583-5p, hsa-miR-504-3p,
hsa-miR-8485, hsa-miR-548aw, hsa-miR-3973, hsa-miR-4793-5p, hsa-miR-548aq-3p, hsa-miR-6808-3p, hsa-miR-1277-5p, hsa-miR-4747-5p, hsa-miR-541-3p, hsa-miR-411-5p, hsa-miR-548ar-5p, hsa-miR-1293, hsa-miR-3138, hsa-miR-5190, hsa-miR-194-3p, hsa-miR-140-5p, hsa-miR-6860, hsa-miR-4774-5p, hsa-miR-3118, hsa-miR-149-3p, hsa-miR-3678-3p, hsa-miR-181a-5p, hsa-miR-548ae-5p, hsa-miR-367-3p, hsa-miR-6736-3p,
hsa-miR-4314, hsa-let-7a-5p, hsa-miR-5689, hsa-miR-6769b-3p, hsa-miR-3923, hsa-miR-661, hsa-miR-6840-3p, hsa-miR-500a-5p, hsa-miR-548h-3p, hsa-miR-548au-5p, hsa-miR-424-5p, hsa-miR-4298, hsa-miR-29b-2-5p, hsa-miR-429, hsa-miR-1321, hsa-miR-6851-5p, hsa-miR-6130, hsa-miR-3667-3p, hsa-miR-200b-5p, hsa-miR-4255, hsa-miR-6760-5p, hsa-miR-4260, hsa-miR-433-5p, hsa-miR-6867-3p, hsa-miR-8054,
hsa-miR-3119, hsa-miR-6511b-5p, hsa-miR-5002-3p, hsa-miR-33a-3p, hsa-miR-301b-5p, hsa-miR-548j-3p, hsa-miR-6849-3p, hsa-miR-6505-3p, hsa-miR-18b-5p, hsa-miR-548c-5p, hsa-miR-1249-5p, hsa-miR-544b, hsa-miR-127-3p, hsa-miR-22-3p, hsa-miR-4491, hsa-miR-676-5p, hsa-miR-548n, hsa-miR-548o-5p, hsa-miR-6800-3p, hsa-miR-4480, hsa-miR-4711-3p, hsa-miR-548aj-3p, hsa-miR-3196, hsa-miR-3934-5p, hsa-miR-548w,
hsa-miR-6726-5p, hsa-miR-1468-3p, hsa-miR-943, hsa-miR-1285-3p, hsa-miR-548ah-3p, hsa-miR-4723-3p, hsa-miR-129-5p, hsa-miR-4270, hsa-miR-135b-5p, hsa-miR-130a-3p, hsa-miR-665, hsa-miR-524-5p, hsa-miR-623, hsa-miR-1245b-3p, hsa-miR-650, hsa-miR-148a-3p, hsa-miR-6855-5p, hsa-miR-1276, hsa-miR-6864-3p, hsa-miR-503-5p, hsa-miR-6129, hsa-miR-4786-5p, hsa-miR-326, hsa-miR-497-5p, hsa-miR-6864-5p,
hsa-miR-7151-3p, hsa-miR-136-5p, hsa-miR-4739, hsa-miR-6890-5p, hsa-miR-1343-5p, hsa-miR-3925-5p, hsa-miR-6511a-5p, hsa-miR-6814-3p, hsa-miR-513a-5p, hsa-miR-4306, hsa-miR-548d-5p, hsa-miR-760, hsa-miR-6509-5p, hsa-miR-302d-3p, hsa-miR-4713-5p, hsa-miR-17-5p, hsa-miR-6796-3p, hsa-miR-204-5p, hsa-miR-3150a-3p, hsa-miR-1305, hsa-miR-3173-3p, hsa-miR-4330, hsa-miR-7157-3p, hsa-miR-4697-3p, hsa-miR-208a-5p,
hsa-miR-663a, hsa-miR-4768-5p, hsa-miR-4756-5p, hsa-miR-222-3p, hsa-miR-512-3p, hsa-miR-3652, hsa-miR-143-5p, hsa-miR-548ar-3p, hsa-miR-646, hsa-miR-5006-3p, hsa-miR-8055, hsa-miR-377-3p, hsa-miR-6854-5p, hsa-miR-4699-3p, hsa-miR-510-5p, hsa-miR-4728-5p, hsa-miR-5089-5p, hsa-miR-548az-5p, hsa-miR-5585-5p, hsa-miR-15b-5p, hsa-miR-219a-1-3p, hsa-miR-664a-5p, hsa-miR-520b-3p, hsa-miR-155-5p, hsa-miR-6780b-5p,
hsa-miR-144-3p, hsa-miR-3190-3p, hsa-miR-559, hsa-miR-519d-5p, hsa-miR-381-3p, hsa-miR-633, hsa-miR-653-3p, hsa-miR-4677-3p, hsa-miR-454-3p, hsa-miR-1238-3p, hsa-miR-4524b-3p, hsa-miR-508-3p, hsa-miR-493-3p, hsa-miR-548at-3p, hsa-miR-526b-5p, hsa-miR-5189-5p, hsa-miR-4277, hsa-miR-153-5p, hsa-miR-203b-3p, hsa-miR-6743-5p, hsa-miR-6793-5p, hsa-miR-4483, hsa-let-7b-5p, hsa-miR-16-2-3p, hsa-miR-6895-3p,
hsa-miR-449b-5p, hsa-miR-450a-1-3p, hsa-miR-4433b-5p, hsa-miR-3616-5p, hsa-miR-6829-5p, hsa-miR-519c-3p, hsa-miR-629-5p, hsa-miR-548ab, hsa-miR-193b-5p, hsa-let-7e-5p, hsa-miR-4664-5p, hsa-miR-149-5p, hsa-miR-6079, hsa-miR-6810-5p, hsa-miR-19b-1-5p, hsa-miR-6501-5p, hsa-miR-6740-3p, hsa-miR-6890-3p, hsa-miR-3122, hsa-miR-6805-3p, hsa-miR-3667-5p, hsa-miR-27a-5p, hsa-miR-127-5p, hsa-miR-146a-5p, hsa-miR-1-3p,
hsa-miR-4688, hsa-miR-4768-3p, hsa-miR-3129-3p, hsa-miR-6873-3p, hsa-miR-188-5p, hsa-miR-335-3p, hsa-miR-5011-5p, hsa-miR-128-1-5p, hsa-miR-558, hsa-miR-7113-3p, hsa-miR-20b-5p, hsa-miR-577, hsa-miR-2110, hsa-miR-5692a, hsa-miR-4778-3p, hsa-miR-489-3p, hsa-miR-762, hsa-miR-128-3p, hsa-miR-548ak, hsa-miR-296-3p, hsa-miR-1910-5p, hsa-miR-1246, hsa-miR-6836-5p, hsa-miR-4514, hsa-miR-19a-5p,
hsa-miR-6824-5p, hsa-miR-27a-3p, hsa-miR-375-3p, hsa-miR-6808-5p, hsa-miR-329-3p, hsa-miR-6500-3p, hsa-miR-4767, hsa-miR-6514-5p, hsa-miR-7106-5p, hsa-miR-302f, hsa-miR-548f-5p, hsa-miR-101-3p, hsa-miR-361-3p, hsa-miR-3170, hsa-miR-452-5p, hsa-miR-4296, hsa-miR-4283, hsa-miR-6872-5p, hsa-miR-603, hsa-miR-30d-5p, hsa-miR-1178-3p, hsa-miR-30b-5p, hsa-miR-519e-5p, hsa-miR-6832-5p, hsa-miR-6843-3p,
hsa-miR-5088-3p, hsa-miR-1262, hsa-miR-545-3p, hsa-miR-3941, hsa-miR-766-3p, hsa-miR-5702, hsa-miR-548t-5p, hsa-miR-548s, hsa-miR-548b-5p, hsa-miR-335-5p, hsa-miR-1302, hsa-miR-4801, hsa-miR-141-3p, hsa-miR-4691-5p, hsa-miR-4264, hsa-miR-548i, hsa-miR-651-3p, hsa-miR-92a-3p, hsa-miR-423-5p, hsa-miR-524-3p, hsa-miR-23b-5p, hsa-miR-302e, hsa-miR-200b-3p, hsa-miR-548ay-5p, hsa-miR-6794-5p,
hsa-miR-103b, hsa-miR-3670, hsa-miR-298, hsa-miR-4660, hsa-miR-455-3p, hsa-miR-4441, hsa-miR-8066, hsa-miR-4425, hsa-miR-548am-5p, hsa-miR-1264, hsa-miR-4464, hsa-miR-3689a-3p, hsa-miR-3689c, hsa-miR-4311, hsa-miR-548as-5p, hsa-miR-3187-3p, hsa-miR-185-5p, hsa-miR-6818-3p, hsa-miR-6769a-5p, hsa-miR-7158-5p, hsa-miR-920, hsa-miR-548ao-3p, hsa-miR-4453, hsa-miR-6873-5p, hsa-miR-1908-5p,
hsa-miR-4692, hsa-miR-19b-2-5p, hsa-miR-1257, hsa-miR-888-5p, hsa-miR-1224-3p, hsa-miR-4772-3p, hsa-miR-325, hsa-miR-449a, hsa-miR-744-5p, hsa-miR-4735-3p, hsa-miR-548g-5p, hsa-miR-519a-3p, hsa-miR-6894-5p, hsa-miR-2467-3p, hsa-miR-183-5p, hsa-miR-6845-3p, hsa-miR-6836-3p, hsa-miR-4492, hsa-miR-6133, hsa-miR-4659b-3p, hsa-miR-486-3p, hsa-miR-4659a-3p, hsa-miR-4701-5p, hsa-miR-6755-3p, hsa-miR-520h,
hsa-miR-130b-5p, hsa-miR-5584-3p, hsa-miR-3689d, hsa-miR-499b-5p, hsa-miR-6825-5p, hsa-miR-4741, hsa-miR-4790-3p, hsa-miR-548bb-5p, hsa-miR-568, hsa-miR-3168
